Organism: Aspergillus nidulans FGSC A4
Source: Gene Ontology annotations
Aspect: molecular function
Evidence codes: IBA biological aspect of ancestor; IEA electronic annotation

Genes annotated directly (1):
- pob3: enables, IBA | contributes to, IEA

Genes annotated directly: enables, IEA (4):
dot1, ANIA_06233, rcoA, ANIA_02278

Genes annotated directly: enables, IBA (14):
ANIA_08170, rtt106, ANIA_03668, rscE, ANIA_00083, ANIA_03451, ANIA_08187, swr1, ANIA_01956, ANIA_10191, ANIA_01255, ANIA_05995, yaf9, ino80

Genes annotated directly: enables, IBA; IEA (5):
ANIA_01514, ANIA_07440, asf1, nap1, spt6

GO term: histone binding
Binding to a histone, any of a group of water-soluble proteins found in association with the DNA of eukaryotic or archaeal chromosomes. They are involved in the condensation and coiling of chromosomes during cell division and have also been implicated in gene regulation and DNA replication. They may be chemically modified (methylated, acetlyated and others) to regulate gene transcription.
Identifier: GO:0042393
Parent terms: is a protein binding
